Organism: Pseudomonas aeruginosa PAO1
Source: Gene Ontology annotations
Aspect: molecular function
Evidence codes: IBA biological aspect of ancestor; IEA electronic annotation

Genes annotated directly (3):
- PA0450: enables, IEA; IBA
- PA4292: enables, IEA; IBA
- PA5207: enables, IEA; IBA

Genes annotated directly: enables, IEA (4):
PA4822 PA5473 pstA pstB

Further genes annotated to more specific terms (1):
- glpT (sn-glycerol-3-phosphate transporter)

GO term: phosphate transmembrane transporter activity
Enables the transfer of phosphate ions from one side of a membrane to the other, up its concentration gradient. The transporter binds the solute and undergoes a series of conformational changes. Transport works equally well in either direction and is driven by a chemiosmotic source of energy. Secondary active transporters include symporters and antiporters.
Identifier: GO:0005315
Synonyms: inorganic phosphate transmembrane transporter activity
Parent terms: is a secondary active transmembrane transporter activity
Child terms with annotated genes: sodium:phosphate symporter activity (2); organophosphate:phosphate antiporter activity (1); ATPase-coupled phosphate ion transmembrane transporter activity (1)
